# ventricular cardiac muscle cell development

Organism: Homo sapiens
Source: Harmonizome dataset GO Biological Process Annotations 2015
Set type: biological process

The process whose specific outcome is the progression of a ventricular cardiac muscle cell over time, from its formation to the mature state. Cardiac muscle cells are striated muscle cells that are responsible for heart contraction. The ventricle is the part of the heart that pumps blood out of the organ. (Gene Ontology, GO_0055015)

Genes (11):
ATG5, BMP10, CCNB1, CDK1, FHL2, HEY2, LMNA, MYH10, NKX2-5, NKX2-6, PITX2

Link: http://amigo.geneontology.org/amigo/term/GO:0055015
